Decreased serum estradiol
Homo sapiens, Human Phenotype Ontology gene annotations

A reduction below normal concentration of estradiol in the circulation.

Identifier: HP:0008214
Parent terms: is a Abnormal serum estradiol

Genes with this phenotype in their diseases (59):
- AKT1 (AKT serine/threonine kinase 1): Meningioma (ORPHA:2495, frequent)
- BAP1 (BRCA1 associated deubiquitinase 1): Meningioma (ORPHA:2495, frequent)
- BMP15 (bone morphogenetic protein 15): 46,XX gonadal dysgenesis (ORPHA:243, very frequent)
- BNC1 (basonuclin zinc finger protein 1): premature ovarian failure 16 (OMIM:618723); 46,XX gonadal dysgenesis (ORPHA:243, very frequent)
- CTDP1 (CTD phosphatase 1): congenital cataracts-facial dysmorphism-neuropathy syndrome (OMIM:604168)
- CYB5A (cytochrome b5 type A): 46,XY difference of sex development due to isolated 17,20-lyase deficiency (ORPHA:90796, very frequent)
- CYP17A1 (cytochrome P450 family 17 subfamily A member 1): 46,XY difference of sex development due to isolated 17,20-lyase deficiency (ORPHA:90796, very frequent)
- DCAF17 (DDB1 and CUL4 associated factor 17): Woodhouse-Sakati syndrome (ORPHA:3464, very frequent)
- DHH (desert hedgehog signaling molecule): 46,XY gonadal dysgenesis-motor and sensory neuropathy syndrome (ORPHA:168563, very frequent)
- DHX37 (DEAH-box helicase 37): 46,XY partial gonadal dysgenesis (ORPHA:251510, very frequent)
- ESR2 (estrogen receptor 2): ovarian dysgenesis 8 (OMIM:618187, 1/1)
- FEZF1 (FEZ family zinc finger 1): hypogonadotropic hypogonadism 22 with or without anosmia (OMIM:616030, 1/1)
- FIGLA (folliculogenesis specific bHLH transcription factor): 46,XX gonadal dysgenesis (ORPHA:243, very frequent)
- FOXL2 (forkhead box L2): Blepharophimosis-ptosis-epicanthus inversus syndrome plus (ORPHA:572333, occasional)
- FSHB (follicle stimulating hormone subunit beta): Isolated follicle stimulating hormone deficiency (ORPHA:52901, very frequent)
- FSHR (follicle stimulating hormone receptor): 46,XX gonadal dysgenesis (ORPHA:243, very frequent)
- GATA4 (GATA binding protein 4): 46,XY partial gonadal dysgenesis (ORPHA:251510, very frequent)
- GDF9 (growth differentiation factor 9): premature ovarian failure 14 (OMIM:618014, 1/1)
- GNRH1 (gonadotropin releasing hormone 1): hypogonadotropic hypogonadism 12 with or without anosmia (OMIM:614841)
- HROB (homologous recombination factor with OB-fold): Ovarian Dysgenesis 11 (OMIM:620897, 1/1)
- KISS1 (KiSS-1 metastasis suppressor): hypogonadotropic hypogonadism 13 with or without anosmia (OMIM:614842, 4/4)
- LARS2 (leucyl-tRNA synthetase 2, mitochondrial): Perrault syndrome 4 (OMIM:615300, 3/11)
- LEP (leptin): Obesity due to congenital leptin deficiency (ORPHA:66628, very frequent)
- LEPR (leptin receptor): Obesity due to leptin receptor gene deficiency (ORPHA:179494, very frequent)
- MAP3K1 (mitogen-activated protein kinase kinase kinase 1): 46,XY partial gonadal dysgenesis (ORPHA:251510, very frequent)
- MCM9 (minichromosome maintenance 9 homologous recombination repair factor): 46,XX ovarian dysgenesis-short stature syndrome (OMIM:616185, 3/3)
- MGA (MAX dimerization protein MGA): Premature Ovarian Failure 26 (OMIM:621065)
- MRPS22 (mitochondrial ribosomal protein S22): 46,XX gonadal dysgenesis (ORPHA:243, very frequent); ovarian dysgenesis 7 (OMIM:618117, 3/4)
- MSH4 (mutS homolog 4): 46,XX gonadal dysgenesis (ORPHA:243, very frequent)
- NDNF (neuron derived neurotrophic factor): hypogonadotropic hypogonadism 25 with anosmia (OMIM:618841, 1/1)
- NF2 (NF2, moesin-ezrin-radixin like (MERLIN) tumor suppressor): Meningioma (ORPHA:2495, frequent)
- NR0B1 (nuclear receptor subfamily 0 group B member 1): 46,XY partial gonadal dysgenesis (ORPHA:251510, very frequent)
- NR5A1 (nuclear receptor subfamily 5 group A member 1): 46,XX gonadal dysgenesis (ORPHA:243, very frequent); 46,XY partial gonadal dysgenesis (ORPHA:251510, very frequent)
- NUP107 (nucleoporin 107): 46,XX gonadal dysgenesis (ORPHA:243, very frequent)
- PDGFB (platelet derived growth factor subunit B): Meningioma (ORPHA:2495, frequent)
- PIK3CA (phosphatidylinositol-4,5-bisphosphate 3-kinase catalytic subunit alpha): Meningioma (ORPHA:2495, frequent)
- POLR3H (RNA polymerase III subunit H): 46,XX gonadal dysgenesis (ORPHA:243, very frequent)
- POR (cytochrome p450 oxidoreductase): Congenital adrenal hyperplasia due to cytochrome P450 oxidoreductase deficiency (ORPHA:95699, frequent)
- PSMC3IP (PSMC3 interacting protein): 46,XX gonadal dysgenesis (ORPHA:243, very frequent)
- SEMA3A (semaphorin 3A): hypogonadotropic hypogonadism 16 with or without anosmia (OMIM:614897, 1/1)
- SMARCB1 (SWI/SNF related BAF chromatin remodeling complex subunit B1): Meningioma (ORPHA:2495, frequent)
- SMARCE1 (SWI/SNF related BAF chromatin remodeling complex subunit E1): Meningioma (ORPHA:2495, frequent)
- SMO (smoothened, frizzled class receptor): Meningioma (ORPHA:2495, frequent)
- SOHLH1 (spermatogenesis and oogenesis specific basic helix-loop-helix 1): ovarian dysgenesis 5 (OMIM:617690, 3/4)
- SOX9 (SRY-box transcription factor 9): 46,XY partial gonadal dysgenesis (ORPHA:251510, very frequent)
- SPIDR (scaffold protein involved in DNA repair): 46,XX gonadal dysgenesis (ORPHA:243, very frequent); ovarian dysgenesis 9 (OMIM:619665, 3/3)
- SRY (sex determining region Y): 46,XY partial gonadal dysgenesis (ORPHA:251510, very frequent)
- STAG3 (STAG3 cohesin complex component): premature ovarian failure 8 (OMIM:615723, 5/5)
- SUFU (SUFU negative regulator of hedgehog signaling): Meningioma (ORPHA:2495, frequent)
- SYCP2L (synaptonemal complex protein 2 like): premature ovarian failure 24 (OMIM:620840, 1/2)
- TERT (telomerase reverse transcriptase): Meningioma (ORPHA:2495, frequent)
- TP63 (tumor protein p63): premature ovarian failure 21 (OMIM:620311, 11/11)
- TRAF7 (TNF receptor associated factor 7): Meningioma (ORPHA:2495, frequent)
- VAMP7 (vesicle associated membrane protein 7): 46,XY partial gonadal dysgenesis (ORPHA:251510, very frequent)
- WT1 (WT1 transcription factor): Frasier syndrome (ORPHA:347, very frequent); 46,XY partial gonadal dysgenesis (ORPHA:251510, very frequent)
- WWOX (WW domain containing oxidoreductase): 46,XY partial gonadal dysgenesis (ORPHA:251510, very frequent)
- XRCC2 (X-ray repair cross complementing 2): premature ovarian failure 17 (OMIM:619146, 1/1)
- ZFPM2 (zinc finger protein, FOG family member 2): 46,XY partial gonadal dysgenesis (ORPHA:251510, very frequent)
- ZSWIM7 (zinc finger SWIM-type containing 7): ovarian dysgenesis 10 (OMIM:619834, 2/2); 46,XX gonadal dysgenesis (ORPHA:243, very frequent)
